ZFP1 (ZFP1 zinc finger protein)
Homo sapiens, ChEA3 tissue library, pancreas

Content: genes co-expressed with the factor in samples of this tissue

Co-expressed genes (300):
BBS10 MTREX XPO7 PIK3R4 ABRAXAS2 RIMOC1 DCAF6 API5 ATPAF1 MBTPS2 IPO11 POT1 MBLAC2 PI4K2B ARK2N IPO8 TAF13 TRUB1 TRMT1L WDR47 GABPA RECQL CCDC117 XPO4 GTF2A1
RHOT1 SOCS6 KLHL12 CUL2 RP11-27I1.4 INTS2 HSDL2 DDX50 GTF3C4 BBS7 MAP10 GTF3C3 CMTR2 TDRKH THNSL1 RBM18 MMGT1 DDX20 MIOS EXOC2 C5orf22 YWHAE LTN1 SLC9A6 RNGTT
JADE3 STXBP3 WDCP PDHX RPL6 IARS2 RAD17 HADHA NUDT21 CUL3 NUP133 SYNCRIP PTPN11 GCLM RAVER2 RAP1GDS1 RPRD1A UHMK1 TRIM37 LRRC8D PIGN ORC3 FPGT TENT4B FBXO11
MAK16 UBQLN1 ZNF180 SPTLC1 TAF5 MTM1 ZNF45 NANP SPAST TAF9B SRR MAPK1 RP2 DDX1 ZNF449 HSPA4 LMBR1 MARS2 HSDL1 ZMPSTE24 CCDC121 CHUK ZFR PAPOLA MANEA
OCRL MED1 BTRC HMGN4 USP32 GBE1 GID4 PSMD5 METTL4 GEMIN5 BCL2L13 ZNF41 TRIP12 GFM2 DCAF17 DNM1L TTC4 TRAPPC8 FBXO28 URI1 PM20D2 PLAA YWHAG FKTN ZNF510
PTER SMIM13 G3BP1 RNF2 C6orf120 EPRS1 RPS24 RPL7A AGGF1 TIPRL UBA3 ALDH9A1 CCT8 ABCE1 DCAF1 CRNKL1 LARS1 AP3M1 RBM27 DNAJA2 XRN2 CNOT1 ACADM ABCD3 PTPDC1
WDR35 BBS12 HADHB ATF2 ETF1 VPS26A KDM1B NOL11 FAM20B PIGK MFAP3 VKORC1L1 NRDC TWSG1 ZBTB6 VAMP3 PUM2 AIDA CDC73 ZBTB33 ANKRD13C YRDC FYTTD1 RPL39 TTC27
YES1 ZBED8L RP11-717K11.2 PRPF8 NUP153 NUS1 DCLRE1A USP10 PDS5A CAAP1 DESI2 DENND5B NARS1 ASXL2 GFM1 MSL2 PRPF4 KPNA1 SIKE1 POLR3B RBBP9 PRPS1 DDX31 COX10 UTP15
OAT STARD7 TSLIG3A TYW3 ABHD10 GPD1L PIK3CA STRAP ATMIN ZFP69B MAP3K7 EIF1AX CAPRIN1 WDR36 C5orf24 NOL10 RINT1 HS2ST1 TMEM209 HSPA14 ASB7 HAUS6 RPS6KC1 NUDT12 GTF2E1
TMX2P1 CCNB3 NEDD1 RPL4 ELP3 COG5 RPS7 CPSF3 FBXO30 MTIF2 GTF2H1 LANCL1 PPP2R5C TEX2 C10orf88 GOLT1B KAT14 MRPL35 SMG8 ME2 PUS7 CBFB RNF14 PPP6C PPP3CB
MRPL30 TSLIG3B TMEM135 ZMYM4 METAP2 RMI1 COPS2 MRPS35 POLR1B CUL4B ZNF770 SLC39A6 NDRG3 CDC23 TMEM81 TASOR2 ZNF81 VPS35 CEPT1 DENR BRMS1L USO1 SNX2 DYRK3 SNRNP48
XRCC5 PEX19 SACM1L FBXO45 OGFRL1 PLRG1 TIGD4 AP1G1 ADO CSNK2A1 FAR1 MRPS27 RPL14P1 ELOVL5 ESD RGS4 NARS2 RC3H2 NKRF ARL14EP CEBPZ PHTF2 LYSMD3 POLR2B GLE1
